growth in post-diauxic phase: decreased rate
Saccharomyces cerevisiae S288C, Saccharomyces Genome Database phenotype annotations

Growth in liquid culture during the post-diauxic phase.

Genes whose perturbation gives this phenotype (2):
- HSV2 (phosphatidylinositol-3,5-bisphosphate binding protein HSV2): null, classical genetics, glucose-containing, severely impaired diauxic shift with markedly impaired growth compared to wt once mitochondrial meta PMID:42589706
- ATG18 (phosphoinositide binding protein ATG18): null, classical genetics, glucose-containing, severely impaired diauxic shift with markedly impaired growth compared to wt once mitochondrial meta PMID:42589706
